Gene list: Pulmonary venoocclusive disease ORPHA:31837
Species: Homo sapiens
Database: Enrichr library Orphanet Augmented 2021
Set type: genes associated with a disease
Resource: http://www.orphadata.org/

Genes (102):
DOCK1, BMPR2, ITGAV, SEPTIN11, MIB1, STARD13, TANC1, EXOC6B, TJP1, RASSF8, AFF4, ARHGAP21, DYNC2H1, CTNND1, PTPRG, DOCK7, LAMB1, FER, PALS1, ARHGAP5, APBB2, HDLBP, SPIRE1, PTPN21, DYNC1H1,
EEA1, CDC42BPB, UGGT2, FMNL2, ARHGAP29, ENAH, SEC23A, ANKRD50, QSER1, LAMC1, EHBP1, PPP2R3A, WWC2, CLOCK, TRIO, KTN1, RAPH1, ANKRD17, RASAL2, TMEM245, ATP2A2, FKTN, ALS2, ERC1, SH3D19,
HECTD1, DYNC1LI2, FAT1, ECPAS, ZFYVE9, MAP4K3, ARHGEF12, ANKIB1, CDC42BPA, ROCK2, RAI14, PTPN11, FN1, TAOK1, PPFIBP1, DCBLD2, KCTD3, MPDZ, CTTNBP2NL, UACA, ANTXR1, PKD2, TEAD1, PCDHGB7, RAB23,
RDX, TMTC3, ITSN1, MAP4, ZMYM4, BPNT2, CLTC, HECTD2, ARHGAP35, BACE1, PTPN14, MYH10, RBFOX2, PCYOX1, DST, MAP1B, NCKAP1, EIF2AK4, FERMT2, MCFD2, SKIC3, SPRED1, CAMSAP2, TCAF1, DPY19L4,
CRIM1, PIK3C2A
